Organism: Homo sapiens
Source: Enrichr library Rare Diseases AutoRIF ARCHS4 Predictions
Set type: genes associated with a disease
Resource: https://amp.pharm.mssm.edu/geneshot/

Genes (200):
ACSL1, ADA2, ADAM8, ADCY7, ADGRE2, ADGRE5, ADORA2A, ALOX5, AMPD3, AOAH, AP5B1, APOBR, AQP9, ARAP1, ARHGAP25, ARHGAP27, ARHGAP30, ARHGAP4, ARHGAP45, ARRB2, BCL3, C3AR1, C5AR1, CCR1, CCR5,
CCRL2, CD274, CD300LB, CD4, CD53, CD68, CDC42SE1, CEBPB, CFP, CLEC4E, CLEC7A, CMPK2, CORO1A, CSF2RB, CSK, CTSS, CTSZ, CYBA, CYBB, CYTH1, CYTH4, DDX60L, DHX58, DOCK2, DOCK8,
DPEP2, EFHD2, EHBP1L1, EHD1, ELF4, ELL, EMILIN2, EVI2B, FCER1G, FCGRT, FERMT3, FGR, FMNL1, FPR2, GBP2, GMIP, GNAI2, GPR132, GPR84, GPSM3, GRAMD1A, GRN, HCK, HCLS1, HELZ2,
HK3, HLA-A, HLA-B, HLA-E, ICAM1, IFI30, IFNGR2, IL10RA, IL17RA, IL1RN, IL6R, IRF1, IRF5, IRF7, ITGAX, LAPTM5, LCP1, LCP2, LGALS9, LILRA6, LILRB1, LILRB2, LILRB3, LILRB4, LITAF,
LRRC25, LSP1, LYN, MAN2B1, MGAT1, MPEG1, MX2, MYO1F, MYO1G, MYO9B, N4BP1, NADK, NCF1, NCF1B, NCF1C, NCF2, NCF4, NCKAP1L, NFAM1, NFKB1, NFKB2, NFKBIE, NINJ1, NLRC5, NOD2,
NPL, OAS2, OASL, OGFR, OSCAR, PARP10, PARP12, PARP14, PFKFB3, PIK3AP1, PIK3CD, PIK3R5, PILRA, PLAUR, PLCB2, PLEKHO1, PLEKHO2, PPM1M, PPP1R18, PRKCD, PSAP, PTAFR, PTPN6, PTPRC, RASSF5,
RELB, RELT, RHOG, RIN3, RNF149, RNF19B, RPS6KA1, SBNO2, SECTM1, SELPLG, SH3BP1, SIGLEC1, SIGLEC9, SIRPA, SLAMF7, SLC11A1, SLC15A3, SLC43A2, SMAP2, SOD2, SPI1, SQOR, STAT6, STK40, STX11,
STXBP2, TAP1, TBXAS1, TCIRG1, TGFB1, THEMIS2, TICAM1, TLR2, TLR4, TLR8, TNFAIP2, TNFRSF14, TNFRSF1B, TNIP1, TRAF1, TRIM25, TYMP, TYROBP, UNC93B1, VASP, VAV1, VSIR, WAS, WIPF1, ZC3H12A

Gene list: IRAK4 deficiency
